Structure: larval antennal-pharyngeal nerve sensory neuron
Species: Drosophila melanogaster
Database: Alliance of Genome Resources curated wild-type expression
Description: Any sensory neuron that enters the larval central nervous system via the antennal nerve. This includes sensory neurons from the dorsal organ ganglion, pharyngeal sensilla, frontal nerve and enteric nervous system (Miroschnikow et al., 2018).
Identifier: FBbt:00047945
Synonyms: larval AN sensory neuron; larval antennal nerve sensory neuron
Parent terms: is a embryonic/larval sensory neuron; is a larval PNS neuron; part of larval peripheral nervous system
Child terms with annotated genes: dorsal organ sensory neuron (38)

Genes expressed here (1):
- Galphaq (G protein alpha subunit q): (third instar larval stage, in situ reporter) PMID:19089787

Further genes annotated to more specific terms (38):
anox Gr21a Gr28a Gr2a Gr63a Ir11a Ir21a Ir25a Ir68a Ir76b Ir7a Ir92a Ir93a Or13a Or1a Or22c Or24a Or30a Or33a Or33b Or35a Or42a Or42b Or45a Or45b
Or47a Or49a Or59a Or63a Or67b Or74a Or82a Or83a Or85c Or94b pdm2 ppk10 ppk13
